Organism: Gallus gallus
Source: miRDB v6.0
Method: targets predicted by MirTarget, scored from 50 to 100; a score above 80 is most likely real

Predicted targets, score 80 to 90 (154):
NR5A2, MEF2A, NSUN3, SYT9, GLE1, CTIF, RABGAP1, SLC35F5, MACO1, HECW2, EVC2, CLGN, SLC9A5, FAM110B, BMT2, RBPJ, AK5, KIF13A, KDELC2, MYH10, BMPR2, GABPB1, ERICH1, NSUN4, DTD1,
LRRC40, DGKD, SLC24A3, RC3H1, IRF1, DNAJA4, RFNG, JCAD, FST, YTHDF2, CADM2, ATP8B3, QKI, FAM151B, GRIA2, GINS3, SDE2, FEZ2, IGSF6, PRRX1, ARMC10, HID1, GLRB, CYP4V2, ST3GAL6,
NPR3, ATXN2, RAD51AP1, ESYT2, PTPN21, CNGA3, TP53INP1, DESI2, HAL, FNDC1, MAF, PPP1R13B, SNX14, NEURL2, INO80D, IPCEF1, HIBADH, TWIST2, SH3PXD2A, CACNB2, GNPDA2, CCL31, OSBPL8, SERPINI1, GOLGA5,
CHD2, ACVR2A, LONRF1, TRIP12, EHMT1, MPZL1, EEF2K, ANKRD50, ANAPC10, HOOK3, LOC101748521, DZIP1, CDC42, ADAMTSL1, FAM177A1, PRDM1, GDNF, SGMS1, RORA, UBE2G1, FOXM1, CUL4B, RP2, CELF1, CREBRF,
TAB2, LOC770277, SLC30A7, POU2F1, PRKCI, DNAJB9, SYN3, TRPM7, ANKRD13C, GRB10, RBM3, SNAP47, B4GALT6, STRN, SEPHS1, SP8, DUSP7, DNAJC12, PPP2R2B, HBP1, CREB5, PAXIP1, ALKBH5, CCDC90B, ZBTB20,
ZMYND11, FAM49B, ATF7IP, CACUL1, HMBOX1, TAMM41, CBLB, QRICH1, RBM25, SERPIND1, RBMS3, PLEKHA8, LEMD3, KHDRBS1, SEC23IP, MTPAP, OLFM3, GPHN, ADD1, NTRK2, CNOT1, STX19, RCOR3, GLUL, CAP1,
MAGI1, TMEM43, RELCH, SLF1

Predicted targets, score 90 to 100 (93):
USP46, RMDN1, MTAP, PM20D2, TPM1, HNRNPR, SFRP2, PLPPR1, ZFPM2, VPS37A, NPTN, LRRCC1, SNX29, MARK1, ABITRAM, EPC2, LRRC8C, ID2, EBF3, SNRK, PHF2, PRR5, PLXDC2, MBLAC2, CHAMP1,
KIF1B, LDB2, RFC1, FIGN, SRSF2, ZCCHC24, TMEM106B, CA10, ELK4, RFX7, PTPRT, SRPK2, EIF4E, KIAA1328, FAM174A, SYTL2L, AMDHD2, MAFIP, SRGAP1, ZFHX4, WDFY1, NEXMIF, MTO1, NPPA, TTC13,
NPAS3, YTHDF3, TOR1AIP1, SLC7A11, COG2, GRID1, ARNTL, PREX1, HSPA12A, PIKFYVE, PIP5K1B, CALM2, HMGN1, GGNBP2, ABCD3, CHAF1A, ARHGAP12, NOL4, ZNRF2, UBE2W, FUT9, LIN9, OSMR, SGO1, SUDS3,
SLTM, NKD1, FRYL, JADE2, NLGN1, ZDHHC21, TAF1D, ARID5B, HMCES, RETREG3, DSEL, GORASP2, ARSJ, PAX5, SOCS5, PPM1E, GSKIP, YPEL5

Transcript models since retired from RefSeq, score 80 or more (182):
NM_001031355, XM_001231916, XM_003642995, XM_004935497, XM_004935601, XM_004938087, XM_004939091, XM_004939868, XM_004939917, XM_004940450, XM_004940942, XM_004940944, XM_004941933, XM_004942264, XM_004942677, XM_004942680, XM_004942982, XM_004945080, XM_004946986, XM_004946990, XM_004946993, XM_015272640, XM_015272641, XM_015274672, XM_015274753,
XM_015274758, XM_015275955, XM_015276240, XM_015276393, XM_015276394, XM_015276873, XM_015276970, XM_015277403, XM_015277407, XM_015277531, XM_015277532, XM_015277822, XM_015278204, XM_015278616, XM_015278826, XM_015278887, XM_015278888, XM_015278889, XM_015278903, XM_015278910, XM_015278915, XM_015279199, XM_015279559, XM_015279986, XM_015280105,
XM_015280210, XM_015280274, XM_015280276, XM_015280277, XM_015280279, XM_015280285, XM_015280286, XM_015280453, XM_015280494, XM_015280512, XM_015281499, XM_015281593, XM_015282118, XM_015282121, XM_015282122, XM_015282375, XM_015282541, XM_015282543, XM_015282619, XM_015282680, XM_015282682, XM_015282683, XM_015282684, XM_015282686, XM_015282785,
XM_015282905, XM_015283456, XM_015283457, XM_015283668, XM_015283670, XM_015283671, XM_015283672, XM_015283677, XM_015283749, XM_015283899, XM_015283900, XM_015284275, XM_015284534, XM_015284630, XM_015284667, XM_015284837, XM_015284948, XM_015284958, XM_015284968, XM_015285120, XM_015285126, XM_015285499, XM_015285500, XM_015285501, XM_015285688,
XM_015285732, XM_015285733, XM_015285766, XM_015285768, XM_015285771, XM_015286330, XM_015286331, XM_015286333, XM_015286335, XM_015286512, XM_015286513, XM_015287119, XM_015287398, XM_015287456, XM_015287541, XM_015287743, XM_015287841, XM_015287980, XM_015288121, XM_015288128, XM_015288398, XM_015289023, XM_015289027, XM_015289489, XM_015289532,
XM_015289533, XM_015289537, XM_015289538, XM_015289938, XM_015290532, XM_015290534, XM_015290535, XM_015290536, XM_015290537, XM_015290538, XM_015290539, XM_015290540, XM_015290541, XM_015290542, XM_015291652, XM_015291653, XM_015291654, XM_015291656, XM_015291658, XM_015291659, XM_015291663, XM_015292351, XM_015293076, XM_015293435, XM_015293738,
XM_015293739, XM_015294014, XM_015294302, XM_015295121, XM_015295122, XM_015295126, XM_015295127, XM_015295640, XM_015295641, XM_015295642, XM_015295643, XM_015295645, XM_015295646, XM_015295647, XM_015295674, XM_015295676, XM_015295701, XM_015295703, XM_015295708, XM_015295716, XM_015295729, XM_015295740, XM_015296783, XM_015296784, XM_015296785,
XM_015296786, XM_015296788, XM_015297543, XM_015297545, XM_015297546, XM_015297597, XM_417344

microRNA: gga-miR-219b
